LURAP1L
Homo sapiens, miEAA, NPInter mature

microRNAs (15):
hsa-miR-15a-3p hsa-miR-15b-3p hsa-miR-16-1-3p hsa-miR-195-3p hsa-miR-25-3p hsa-miR-300 hsa-miR-32-3p hsa-miR-363-3p hsa-miR-367-3p hsa-miR-381-3p hsa-miR-424-3p hsa-miR-497-3p hsa-miR-6838-5p hsa-miR-92a-1-5p hsa-miR-92b-3p
